Set: intracellular membrane-bounded organelle (part 4 of 4)
Species: Homo sapiens
Database: Harmonizome dataset LOCATE Predicted Protein Localization Annotations
Description: Organized structure of distinctive morphology and function, bounded by a single or double lipid bilayer membrane and occurring within the cell. Includes the nucleus, mitochondria, plastids, vacuoles, and vesicles. Excludes the plasma membrane. (Gene Ontology, GO_0043231)
Link: http://locate.imb.uq.edu.au/searchpages/HumanGO:0043231.shtml
Set type: cellular component
Association: protein-cellular component associations by sequence similarity to localization sequences
Measurement: association by computational motif search

Genes, continued:
PHF3, PHF5A, PHF6, PHF7, PHF8, PHGDH, PHGR1, PHIP, PHKA1, PHKA1P1, PHKB, PHLDA1, PHLDA2, PHLDA3, PHLDB1, PHLDB2, PHLDB3, PHLPP1, PHLPP2, PHOSPHO1, PHOX2A, PHOX2B, PHTF1, PHTF2, PHYH,
PHYHD1, PHYKPL, PI4K2A, PI4K2B, PI4KA, PI4KAP2, PI4KB, PIANP, PIAS1, PIAS2, PIAS3, PIAS4, PIBF1, PICALM, PID1, PIDD1, PIERCE1, PIEZO2, PIF1, PIGA, PIGB, PIGF, PIGG, PIGK, PIGL,
PIGN, PIGO, PIGP, PIGQ, PIGS, PIGT, PIGU, PIGV, PIGW, PIGX, PIGZ, PIH1D1, PIH1D2, PIK3AP1, PIK3C2A, PIK3C2B, PIK3C2G, PIK3C3, PIK3CA, PIK3CB, PIK3CD, PIK3CD-AS1, PIK3CG, PIK3IP1, PIK3R1,
PIK3R2, PIK3R5, PIK3R6, PILRA, PILRB, PIM1, PIM3, PIMREG, PIN1, PIN1P1, PIN4, PINK1, PINX1, PIP4K2B, PIP5K1B, PIPOX, PIR, PISD, PITPNM1, PITPNM2, PITPNM3, PITRM1, PITX1, PITX2, PITX3,
PIWIL1, PIWIL2, PIWIL4, PJA1, PJVK, PKD1, PKD1L2, PKD2L1, PKD2L2, PKHD1L1, PKIA, PKIB, PKIG, PKLR, PKM, PKMYT1, PKN1, PKN2, PKNOX1, PKNOX2, PKP1, PKP2, PKP3, PKP4, PLA2G15,
PLA2G4B, PLA2G4D, PLA2G4E, PLA2G4F, PLAA, PLAC9, PLAG1, PLAGL1, PLAGL2, PLBD1, PLBD2, PLCB1, PLCB2, PLCB3, PLCB4, PLCD1, PLCD3, PLCD4, PLCE1, PLCG1, PLCG2, PLCH1, PLCH2, PLCL1, PLCL2,
PLCXD2, PLCZ1, PLD1, PLD2, PLD3, PLD4, PLD5, PLD6, PLEC, PLEKHA1, PLEKHA2, PLEKHA3, PLEKHA4, PLEKHA5, PLEKHA6, PLEKHA7, PLEKHA8, PLEKHB1, PLEKHB2, PLEKHD1, PLEKHG1, PLEKHG2, PLEKHG3, PLEKHG4, PLEKHG4B,
PLEKHG5, PLEKHG6, PLEKHG7, PLEKHH1, PLEKHM1P1, PLEKHM2, PLEKHM3, PLEKHN1, PLEKHO1, PLEKHO2, PLEKHS1, PLET1, PLIN1, PLIN2, PLIN3, PLIN5, PLK1, PLK3, PLK4, PLK5, PLN, PLOD1, PLOD2, PLOD3, PLP2,
PLPP1, PLPP2, PLPP7, PLPPR3, PLPPR4, PLPPR5, PLRG1, PLTP, PLVAP, PLXDC2, PLXNB1, PLXNB2, PMAIP1, PMCH, PMCHL1, PMCHL2, PMEL, PMEPA1, PMF1, PMFBP1, PML, PMPCA, PMPCB, PMS1, PMS2,
PMS2P1, PMS2P12, PMS2P3, PMVK, PNCK, PNISR, PNKD, PNKP, PNLDC1, PNLIPRP2, PNMA1, PNMA2, PNMA3, PNMA5, PNMA6B, PNMA8A, PNN, PNPLA1, PNPLA10P, PNPLA6, PNPLA7, PNPLA8, PNPO, PNPT1, PNRC1,
POC1A, POC1B, POC5, PODN, PODNL1, PODXL, PODXL2, POF1B, POFUT1, POFUT2, POFUT3, POFUT4, POGK, POGLUT1, POGLUT2, POGLUT3, POGZ, POLA1, POLA2, POLD1, POLD2, POLD3, POLD4, POLDIP2, POLDIP3,
POLE, POLE2, POLE3, POLE4, POLG, POLG2, POLH, POLK, POLL, POLM, POLN, POLQ, POLR1A, POLR1B, POLR1C, POLR1D, POLR1E, POLR1G, POLR2A, POLR2C, POLR2D, POLR2E, POLR2F, POLR2G, POLR2H,
POLR2I, POLR2J, POLR2J2, POLR2J3, POLR2K, POLR2L, POLR2M, POLR2MP1, POLR3A, POLR3B, POLR3C, POLR3D, POLR3E, POLR3F, POLR3GL, POLR3H, POLR3K, POLRMT, POM121, POM121L10P, POM121L12, POM121L2, POM121L3P, POMGNT1, POMGNT2,
POMK, POMT1, POMT2, POMZP3, PON2, POP1, POP4, POP7, POR, PORCN, POT1, POTEA, POTEC, POTED, POTEE, POTEG, POTEH, POTEI, POTEJ, POTEM, POU1F1, POU2AF1, POU2AF2, POU2AF3, POU2F1,
POU2F2, POU2F3, POU3F1, POU3F2, POU3F3, POU4F1, POU4F2, POU4F3, POU5F1, POU5F1B, POU5F1P3, POU5F1P4, POU6F1, POU6F2, PP2D1, PPA2, PPAN, PPARA, PPARD, PPARG, PPARGC1B, PPCS, PPDPF, PPDPFL, PPEF1,
PPEF2, PPFIA2, PPFIA3, PPFIA4, PPFIBP1, PPFIBP2, PPHLN1, PPIAP19, PPIB, PPIC, PPIE, PPIF, PPIH, PPIL4, PPIL6, PPIP5K1, PPIP5K2, PPM1A, PPM1B, PPM1D, PPM1E, PPM1F, PPM1H, PPM1J, PPM1K,
PPM1L, PPM1M, PPME1, PPOX, PPP1R10, PPP1R11, PPP1R12A, PPP1R12B, PPP1R12C, PPP1R13B, PPP1R13L, PPP1R15A, PPP1R15B, PPP1R16A, PPP1R16B, PPP1R17, PPP1R18, PPP1R1A, PPP1R1B, PPP1R2, PPP1R21, PPP1R27, PPP1R2B, PPP1R2C, PPP1R2P1,
PPP1R35, PPP1R36, PPP1R3A, PPP1R3D, PPP1R3E, PPP1R3F, PPP1R8, PPP1R9A, PPP1R9B, PPP2R2B, PPP2R2D, PPP2R3A, PPP2R3B, PPP2R3C, PPP3CA-DT, PPP3CB, PPP4R1, PPP4R1L, PPP4R2, PPP4R3A, PPP4R3B, PPP4R4, PPP5C, PPP6C, PPP6R1,
PPP6R2, PPP6R3, PPRC1, PPT1, PPT2, PPTC7, PQBP1, PRAF2, PRAM1, PRAME, PRAMEF11, PRAMEF12, PRAMEF15, PRAMEF19, PRAMEF2, PRAMEF20, PRAMEF22, PRAMEF26, PRAMEF4, PRAMEF5, PRAMEF6, PRAMEF9, PRAP1, PRB1, PRB2,
PRB3, PRB4, PRCC, PRCP, PRDM1, PRDM10, PRDM10-DT, PRDM11, PRDM12, PRDM13, PRDM14, PRDM15, PRDM16, PRDM16-DT, PRDM2, PRDM4, PRDM5, PRDM6, PRDM7, PRDM8, PRDM9, PRDX2, PRDX3, PRDX4, PRDX5,
PRDX6, PREB, PRECSIT, PRELID1, PRELID2, PRELID3A, PRELP, PREPL, PRG4, PRH1, PRH2, PRICKLE1, PRICKLE2, PRICKLE3, PRICKLE4, PRIM1, PRIM2, PRKAA1, PRKAB1, PRKAB2, PRKACA, PRKACB, PRKACG, PRKAG2, PRKAR1B,
PRKCSH, PRKCZ, PRKD1, PRKD2, PRKDC, PRKN, PRKRIP1, PRKX, PRKY, PRLH, PRLR, PRM1, PRM2, PRM3, PRMT1, PRMT2, PRMT2IP, PRMT3, PRMT5, PRMT6, PRMT9, PRND, PRNP, PROB1, PROCR,
PRODH, PRODH2, PROM1, PROM2, PROP1, PRORP, PROSER1, PROSER2, PROSER3, PROX1, PROX2, PRP4K, PRPF18, PRPF3, PRPF31, PRPF38A, PRPF38B, PRPF39, PRPF4, PRPF40A, PRPF40B, PRPF6, PRPF8, PRPH, PRPS2,
PRPSAP1, PRR11, PRR12, PRR13, PRR13P1, PRR13P5, PRR14, PRR14L, PRR15, PRR16, PRR18, PRR19, PRR22, PRR23A, PRR23B, PRR23C, PRR23E, PRR25, PRR27, PRR3, PRR34, PRR35, PRR4, PRR5, PRR5-ARHGAP8,
PRR5L, PRR7, PRRC1, PRRC2A, PRRC2B, PRRC2C, PRRG3, PRRT1, PRRT2, PRRT3, PRRT4, PRRX1, PRRX2, PRSS16, PRSS23, PRSS27, PRSS33, PRSS47P, PRSS48, PRSS53, PRSS54, PRSS56, PRSS8, PRTG, PRTN3,
PRUNE1, PRX, PRXL2A, PRXL2B, PRXL2C, PSAT1, PSD3, PSD4, PSEN2, PSG1, PSG3, PSG5, PSG7, PSG8, PSG9, PSIP1, PSKH1, PSMA1, PSMA2, PSMA3, PSMA4, PSMA5, PSMA6, PSMA7, PSMA8,
PSMB1, PSMB10, PSMB11, PSMB2, PSMB3, PSMB4, PSMB5, PSMB6, PSMB7, PSMB8, PSMB9, PSMC3IP, PSMD11, PSMD12, PSMD14, PSMD2, PSMD5, PSMD7, PSMD9, PSME1, PSME2, PSME3, PSME3IP1, PSME4, PSMF1,
PSMG3, PSORS1C1, PSORS1C2, PSPC1, PSPC1P1, PSPHP1, PSRC1, PSTK, PTAR1, PTBP3, PTCD1, PTCD2, PTCD3, PTCH1, PTCH2, PTCHD3P1, PTCHD4, PTCRA, PTER, PTF1A, PTGDS, PTGER4P2-CDK2AP2P2, PTGES2, PTGES3, PTGES3P1,
PTGES3P3, PTGFRN, PTGIS, PTGR1, PTGR2, PTGS1, PTGS2, PTH, PTH2, PTK2, PTK2B, PTK7, PTMA, PTMS, PTOV1, PTP4A3, PTPA, PTPDC1, PTPMT1, PTPN13, PTPN14, PTPN18, PTPN20, PTPN20CP, PTPN23,
PTPN7, PTPRA, PTPRB, PTPRC, PTPRD, PTPRE, PTPRF, PTPRH, PTPRJ, PTPRK, PTPRM, PTPRN, PTPRN2, PTPRO, PTPRQ, PTPRR, PTPRS, PTPRT, PTPRU, PTPRZ1, PTRH1, PTRH2, PTRHD1, PTS, PTTG2,
PTX4, PUDP, PUF60, PUM1, PUM2, PUM3, PURA, PURB, PURG, PUS1, PUS10, PUS3, PUS7, PUSL1, PVR, PVRIG, PVT1, PWP2, PWWP2A, PWWP2B, PXDC1, PXDN, PXK, PXMP2, PXMP4,
PXN, PXYLP1, PYCARD, PYCR1, PYCR2, PYCR3, PYGB, PYGL, PYGM, PYGO1, PYGO2, PYHIN1, PYROXD2, PYY2, PYY3, QDPR, QKI, QPRT, QRFP, QRFPR, QRICH1, QRICH2, QRSL1, QSER1, QSOX1,
QSOX2, QTGAL, QTMAN, QTRT1, QTRT2, R3HCC1, R3HCC1L, R3HDM1, R3HDM2, R3HDM4, RAB10, RAB11FIP1, RAB11FIP3, RAB11FIP4, RAB11FIP5, RAB12, RAB15, RAB17, RAB19, RAB1B, RAB20, RAB21, RAB22A, RAB25, RAB26,
RAB28, RAB29, RAB2B, RAB34, RAB35, RAB36, RAB38, RAB39A, RAB39B, RAB3A, RAB3GAP2, RAB3IL1, RAB3IP, RAB44, RAB4A, RAB4B, RAB5IF, RAB6C, RAB7A, RAB7B, RAB9A, RAB9B, RAB9BP1, RABEP2, RABEPK,
RABGAP1, RABGAP1L, RABGEF1, RABGGTA, RABGGTB, RABL3, RABL6, RACGAP1, RACK1, RAD17, RAD18, RAD21, RAD21-AS1, RAD21L1, RAD23B, RAD50, RAD51, RAD51AP1, RAD51B, RAD51C, RAD51D, RAD52, RAD54B, RAD54L, RAD54L2,
RAD9A, RAD9B, RADIL, RADX, RAET1E, RAET1G, RAET1L, RAG1, RAG2, RAI1, RAI14, RAI2, RALBP1, RALGAPA1, RALGAPA2, RALGAPB, RALGDS, RALGPS1, RALGPS2, RALY, RALYL, RAMAC, RAN, RANBP10, RANBP17,
RANBP2, RANBP3L, RANBP6, RANBP9, RANGAP1, RANGRF, RAP1BL, RAP1GAP, RAP1GAP2, RAPGEF1, RAPGEF2, RAPGEF3, RAPGEF5, RAPGEF6, RAPH1, RARA, RARB, RARG, RARRES2, RASA4, RASA4CP, RASAL1, RASAL2, RASAL3, RASD2,
RASEF, RASGEF1C, RASGRF1, RASGRF2, RASGRP1, RASGRP2, RASGRP3, RASGRP4, RASL10A, RASL10B, RASL12, RASSF1, RASSF10, RASSF2, RASSF3, RASSF4, RASSF9, RAVER1, RAVER2, RAX, RAX2, RB1, RB1CC1, RBAK, RBAKDN,
RBBP6, RBBP7, RBBP8, RBBP9, RBCK1, RBFA, RBFOX1, RBFOX2, RBIS, RBL1, RBL2, RBM10, RBM11, RBM12, RBM12B, RBM12B-AS1, RBM14, RBM14-RBM4, RBM15, RBM15B, RBM17, RBM18, RBM19, RBM20, RBM22,
RBM23, RBM24, RBM25, RBM26, RBM3, RBM33, RBM34, RBM38, RBM39, RBM4, RBM41, RBM42, RBM43, RBM44, RBM45, RBM46, RBM47, RBM48, RBM4B, RBM5, RBM6, RBM7, RBM8A, RBMS1, RBMS2,
RBMS3, RBMX, RBMX2, RBMXL2, RBMXL3, RBMY1A1, RBMY1B, RBMY1D, RBMY1F, RBMY1GP, RBMY1HP, RBP3, RBP4, RBPJ, RBPJL, RBPMS, RBPMS2, RBSN, RC3H1, RC3H2, RCAN1, RCAN3, RCBTB1, RCC1, RCC2,
RCCD1, RCE1, RCHY1, RCL1, RCN1, RCN2, RCN3, RCOR1, RCOR2, RCOR3, RCSD1, RD3, RDH11, RDH13, RDH14, RDH16, RDH5, RDH8, RDM1, REC8, RECQL4, RECQL5, REDIC1, REEP1, REEP2,
REEP3, REEP4, REEP5, REG4, REL, RELA, RELB, RELCH, RELL1, RELL2, RELN, REM1, REM2, REN, REPIN1, REPS1, REPS2, RER1, RERE, REREP3, RERG, RERGL, RESF1, RESP18, REST,
RET, RETREG1, RETREG2, RETREG3, RETSAT, REV1, REV3L, REX1BD, REXO1, REXO1L3P, REXO1L4P, REXO1L5P, REXO1L6P, REXO2, REXO4, REXO6P, RFC1, RFC3, RFESD, RFK, RFLNA, RFLNB, RFNG, RFPL1, RFPL2,
RFPL3, RFPL4A, RFT1, RFTN1, RFWD3, RFX1, RFX2, RFX3, RFX4, RFX6, RFX7, RFXAP, RGCC, RGL2, RGL3, RGL4, RGMA, RGMB, RGMB-AS1, RGPD3, RGPD4, RGS10, RGS11, RGS12, RGS13,
RGS14, RGS16, RGS17, RGS19, RGS2, RGS20, RGS3, RGS4, RGS6, RGS7BP, RGS8, RGS9, RGS9BP, RHBDD1, RHBDD2, RHBDD3, RHBDF1, RHBDF2, RHBDL2, RHBDL3, RHCE, RHD, RHEB, RHEBL1, RHEX,
RHNO1, RHOA, RHOC, RHOD, RHOT1, RHOT2, RHOV, RHOXF2, RHOXF2B, RHPN1, RHPN2, RIBC1, RIBC2, RIC1, RIC3, RIC8A, RIC8B, RICTOR, RIDA, RIF1, RIGI, RIIAD1, RILP, RILPL2, RIMBP2,
RIMBP3, RIMBP3B, RIMBP3C, RIMS1, RIMS2, RIMS3, RIMS4, RIN2, RING1, RIOK2, RIOX2, RIPK1, RIPK3, RIPK4, RIPOR1, RIPOR2, RIPOR3, RIPPLY1, RIPPLY2, RIPPLY3, RITA1, RLF, RLIG1, RLIM, RLN3,
RMDN1, RMDN2, RMDN3, RMI1, RMI2, RMND1, RMP64, RNASE13, RNASE9, RNASEH1, RNASEH2A, RNASEH2B, RNASEH2C, RNASEK, RNASEL, RNASET2, RNF10, RNF103, RNF11, RNF111, RNF112, RNF113A, RNF113B, RNF114, RNF115,
RNF122, RNF123, RNF125, RNF126, RNF130, RNF135, RNF138, RNF139, RNF141, RNF144B, RNF145, RNF146, RNF150, RNF151, RNF157, RNF166, RNF167, RNF169, RNF17, RNF175, RNF181, RNF183, RNF185, RNF187, RNF19A,
RNF19B, RNF2, RNF20, RNF207, RNF208, RNF212, RNF213, RNF214, RNF215, RNF216, RNF220, RNF222, RNF223, RNF224, RNF26, RNF31, RNF32, RNF34, RNF38, RNF39, RNF4, RNF40, RNF41, RNF43, RNF44,
RNF5, RNF6, RNF8, RNFT1, RNFT2, RNGTT, RNLS, RNPC3, RNPEP, RNPEPL1, RNPS1, RNPS1P1, ROBO1, ROBO2, ROBO3, ROBO4, ROCK1, ROCK2, ROGDI, ROM1, ROPN1, ROPN1L, RORA, RORC, RP1,
RP1L1, RP9, RP9P, RPA1, RPA2, RPA3, RPAIN, RPAP1, RPAP2, RPE, RPF1, RPF2, RPGR, RPGRIP1, RPH3A, RPH3AL, RPL10A, RPL10AP3, RPL10P12, RPL10P16, RPL10P8, RPL10P9, RPL11, RPL12, RPL12P1,
RPL12P2, RPL12P8, RPL13, RPL13A, RPL13AP20, RPL13AP22, RPL13AP6, RPL13AP7, RPL13P12, RPL14, RPL15, RPL15P11, RPL15P3, RPL17, RPL17P39, RPL17P6, RPL18A, RPL18AP16, RPL18AP6, RPL18P4, RPL19, RPL19P9, RPL21, RPL21P119, RPL21P131,
RPL21P20, RPL21P53, RPL21P76, RPL21P93, RPL21P97, RPL23, RPL23A, RPL23AP14, RPL23AP2, RPL23AP25, RPL23AP37, RPL23AP42, RPL23AP53, RPL23AP64, RPL23AP82, RPL24, RPL26, RPL26L1, RPL26P30, RPL26P32, RPL27, RPL27A, RPL27AP6, RPL27P8, RPL28,
RPL29, RPL29P23, RPL29P32, RPL29P33, RPL3, RPL32, RPL32P16, RPL32P17, RPL32P18, RPL32P3, RPL32P36, RPL34, RPL34P34, RPL35, RPL35A, RPL35P1, RPL35P5, RPL35P7, RPL36, RPL36AP46, RPL36P5, RPL36P8, RPL37, RPL37A, RPL37AP8,
RPL37P23, RPL37P6, RPL39, RPL39L, RPL39P21, RPL3L, RPL4, RPL41, RPL4P5, RPL5, RPL6, RPL6P1, RPL6P19, RPL6P20, RPL7, RPL7A, RPL7AP30, RPL7AP46, RPL7AP62, RPL7AP66, RPL7L1, RPL7P46, RPL8, RPL9, RPL9P25,
RPLP0P9, RPLP1P12, RPLP2P3, RPN1, RPN2, RPP21, RPP25, RPP25L, RPP30, RPP38, RPP38-DT, RPP40, RPRD1A, RPRD1B, RPRD2, RPS10P15, RPS10P29, RPS11, RPS13, RPS14, RPS14P10, RPS15, RPS15A, RPS15AP11, RPS15AP17,
RPS15AP25, RPS15P4, RPS15P9, RPS16, RPS16P1, RPS16P5, RPS18P12, RPS18P9, RPS19, RPS19BP1, RPS20, RPS21, RPS23, RPS24, RPS25, RPS25P6, RPS26, RPS26P10, RPS26P11, RPS26P15, RPS26P2, RPS26P28, RPS26P31, RPS26P35, RPS26P50,
RPS26P8, RPS27, RPS27L, RPS27P10, RPS28, RPS28P3, RPS28P6, RPS28P9, RPS29, RPS29P3, RPS2P12, RPS2P20, RPS2P31, RPS2P40, RPS2P8, RPS3AP20, RPS3AP5, RPS4X, RPS4Y1, RPS4Y2, RPS5, RPS6, RPS6KA1, RPS6KA2, RPS6KB2,
RPS6KC1, RPS6KL1, RPS7P3, RPS8P10, RPS8P4, RPS9, RPSAP12, RPSAP20, RPSAP47, RPSAP48, RPSAP55, RPTN, RPUSD1, RPUSD2, RPUSD3, RPUSD4, RRAD, RRAGA, RRAGC, RRAS, RRBP1, RREB1, RRM2, RRM2B, RRN3,
RRP1, RRP12, RRP15, RRP1B, RRP36, RRP7A, RRP9, RRS1, RSAD1, RSAD2, RSBN1, RSBN1L, RSF1, RSL1D1, RSL24D1, RSL24D1P11, RSPH3, RSPH4A, RSPH6A, RSPH9, RSPO2, RSPO4, RSPRY1, RSRC1, RSRC2,
RSRP1, RSU1, RTBDN, RTCA, RTEL1, RTF1, RTKN, RTKN2, RTL1, RTL10, RTL5, RTL6, RTL8A, RTL8B, RTL9, RTN1, RTN2, RTN3, RTN4, RTN4IP1, RTN4R, RTN4RL1, RTN4RL2, RTP1, RTP5,
RTRAF, RTTN, RUBCN, RUBCNL, RUFY1, RUFY3, RUFY4, RUMY2, RUNDC3B, RUNX1, RUNX1T1, RUNX2, RUNX3, RUSC1, RUSC1-AS1, RUSF1, RUVBL2, RWDD2A, RWDD4, RWDD4P2, RXFP2, RXRA, RXRB, RXRG, RYBP,
RYK, RYR1, RYR2, RYR3, S100A16, S100A2, S100PBP, S1PR3, SAA1, SAA3P, SAA4, SAC3D1, SACK1A, SACK1B, SACK1C, SACK1D, SACK1E, SACK1F, SACK1G, SACK1H, SACM1L, SACS, SAE1, SAFB, SAFB2,
SAGE1, SALL1, SALL2, SALL3, SALL4, SALL4P7, SAMD1, SAMD10, SAMD11, SAMD12, SAMD13, SAMD14, SAMD15, SAMD4A, SAMD4B, SAMD7, SAMSN1, SAP130, SAP18, SAP30, SAP30BP, SAP30L, SAPCD1, SAPCD2, SAR1A,
SAR1AP1, SAR1B, SARAF, SARDH, SARM1, SARS2, SART1, SART3, SASH1, SASH3, SASS6, SAT1, SAT2, SATB1, SATB2, SATL1, SAV1, SAXO2, SAXO4, SAXO5, SAXO6, SAYSD1, SBDS, SBF1, SBF2,
SBF2-AS1, SBK1, SBK2, SBNO1, SBNO2, SBSN, SC5D, SCAF1, SCAF11, SCAF4, SCAF8, SCAI, SCAMP4, SCAND1, SCAND2P, SCAP, SCAPER, SCARA3, SCARA5, SCARB1, SCARB2, SCARF2, SCART1, SCCPDH, SCEL,
SCFV, SCGB1C1, SCGB1D4, SCGB2B2, SCGB3A1, SCGB3A2, SCGN, SCHIP1, SCLT1, SCLY, SCMH1, SCML1, SCML2, SCML4, SCN2B, SCN3A, SCN4A, SCN4B, SCN5A, SCN7A, SCN9A, SCNM1, SCNN1A, SCNN1D, SCO1,
SCO2, SCOC, SCP2, SCP2D1, SCP2D1-AS1, SCPEP1, SCRIB, SCRN1, SCRN2, SCRT1, SCRT2, SCUBE1, SCUBE2, SCX, SCYL1, SCYL2, SCYL3, SDAD1, SDC3, SDCBP, SDCCAG8, SDE2, SDF2, SDF2L1, SDF4,
SDHA, SDHAF1, SDHAF2, SDHAF3, SDHAF4, SDHAP1, SDHAP2, SDHC, SDHD, SDK1, SDK2, SDR16C5, SDR16C6P, SDR39U1, SDR42E1, SDR9C7, SEBOX, SEC11A, SEC11B, SEC11C, SEC14L5, SEC16A, SEC16B, SEC22B, SEC23B,
SEC23IP, SEC24B, SEC24C, SEC24D, SEC31A, SEC31B, SEC61A1, SEC61A2, SEC62, SECISBP2, SECTM1, SEL1L, SEL1L2, SEL1L3, SELENBP1, SELENOI, SELENOK, SELENOT, SELENOV, SELENOW, SELPLG, SEM1, SEMA3B, SEMA3D, SEMA4A,
SEMA4B, SEMA4G, SEMA6A, SEMA6B, SEMA6D, SEMG1, SENP3, SENP6, SENP7, SEPSECS, SEPTIN1, SEPTIN10, SEPTIN12, SEPTIN4, SEPTIN5, SEPTIN6, SEPTIN7P2, SEPTIN7P3, SEPTIN8, SEPTIN9, SERAC1, SERBP1, SERF1B, SERF2, SERGEF,
SERHL, SERHL2, SERINC4, SERP1, SERP2, SERPINA1, SERPINA10, SERPINA11, SERPINA13P, SERPINA2, SERPINA3, SERPINA4, SERPINA5, SERPINA6, SERPINA7, SERPINA9, SERPINB1, SERPINB13, SERPINB2, SERPINB6, SERPINB9, SERPINC1, SERPIND1, SERPINE1, SERPINE2,
SERPINF1, SERPINF2, SERPING1, SERPINH1, SERPINI1, SERPINI2, SERTAD1, SERTAD3, SERTAD4, SERTAD4-AS1, SESN1, SESN2, SESN3, SESTD1, SET, SETBP1, SETD1B, SETD2, SETD3, SETD4, SETD5, SETD6, SETD9, SETDB1, SETDB2,
SETMAR, SETP20, SETSIP, SEZ6, SEZ6L, SF1, SF3A1, SF3A2, SF3B1, SF3B2, SF3B3, SF3B4, SFI1, SFMBT2, SFN, SFPQ, SFR1, SFSWAP, SFT2D2, SFT2D3, SFTPA1, SFTPA2, SFTPB, SFXN1, SFXN2,
SFXN3, SFXN4, SFXN5, SGCA, SGCB, SGCE, SGCZ, SGF29, SGIP1, SGK1, SGK2, SGO1, SGO2, SGPL1, SGPP1, SGPP2, SGSH, SGSM1, SGSM2, SH2B1, SH2B2, SH2B3, SH2D2A, SH2D3C, SH2D4A,
SH2D4B, SH2D5, SH2D6, SH2D7, SH3BGR, SH3BGRL, SH3BGRL2, SH3BGRL3, SH3BP1, SH3BP2, SH3BP4, SH3BP5, SH3BP5L, SH3D19, SH3GLB2, SH3KBP1, SH3RF1, SH3RF2, SH3RF3, SH3TC1, SH3TC2, SH3YL1, SHANK1, SHANK2, SHANK2-AS3,
SHANK3, SHARPIN, SHB, SHC1, SHC2, SHC3, SHC4, SHCBP1L, SHD, SHE, SHF, SHFL, SHISA2, SHISA3, SHISA4, SHISA5, SHISA6, SHISA8, SHKBP1, SHLD1, SHMT2, SHOC2, SHOX, SHOX2, SHPK,
SHPRH, SHQ1, SHROOM1, SHROOM2, SHROOM3, SI, SIAE, SIDT1, SIDT2, SIGIRR, SIGLEC1, SIGLEC11, SIGLEC5, SIGLEC6, SIGLECL1, SIGMAR1, SIK1, SIK2, SIK3, SIL1, SIM1, SIM2, SIMC1, SIN3A, SIN3B,
SIPA1, SIPA1L1, SIPA1L2, SIPA1L3, SIRPA, SIRPB1, SIRPB2, SIRPD, SIRPG, SIRT1, SIRT2, SIRT3, SIRT4, SIRT5, SIRT6, SIRT7, SIT1, SIX1, SIX2, SIX3, SIX4, SIX5, SIX6, SKA2P1, SKA3,
SKI, SKIC2, SKIDA1, SKIL, SKOR1, SKOR2, SKP1, SKP2, SLA, SLA2, SLAIN1, SLAIN2, SLAMF1, SLAMF6, SLAMF7, SLAMF8, SLAMF9, SLBP, SLC10A7, SLC11A1, SLC11A2, SLC12A1, SLC12A2, SLC12A2-DT, SLC12A4,
SLC12A6, SLC12A8, SLC13A1, SLC13A3, SLC13A4, SLC15A3, SLC15A4, SLC16A11, SLC17A1, SLC17A2, SLC17A9, SLC18A2, SLC1A1, SLC1A2, SLC1A3, SLC1A6, SLC1A7, SLC22A10, SLC22A12, SLC22A23, SLC22A31, SLC22A5, SLC22A7, SLC23A3, SLC24A1,
SLC24A4, SLC25A1, SLC25A10, SLC25A11, SLC25A12, SLC25A13, SLC25A14, SLC25A15, SLC25A16, SLC25A17, SLC25A18, SLC25A19, SLC25A2, SLC25A20, SLC25A21, SLC25A22, SLC25A23, SLC25A24, SLC25A25, SLC25A26, SLC25A27, SLC25A28, SLC25A29, SLC25A3, SLC25A30,
SLC25A31, SLC25A32, SLC25A33, SLC25A34, SLC25A35, SLC25A36, SLC25A37, SLC25A38P1, SLC25A39, SLC25A4, SLC25A40, SLC25A41, SLC25A42, SLC25A43, SLC25A44, SLC25A45, SLC25A46, SLC25A47, SLC25A5, SLC25A51, SLC25A52, SLC25A53, SLC25A6, SLC26A1, SLC26A3,
SLC26A5, SLC26A6, SLC27A1, SLC27A2, SLC27A3, SLC27A4, SLC27A5, SLC27A6, SLC28A1, SLC29A4P1, SLC2A1, SLC2A11, SLC2A13, SLC2A4RG, SLC2A8, SLC30A1, SLC30A10, SLC30A2, SLC30A3, SLC30A4, SLC30A5, SLC30A6, SLC30A7, SLC30A8, SLC30A9,
SLC32A1, SLC33A1, SLC35A1, SLC35A2, SLC35A3, SLC35A4, SLC35A5, SLC35B1, SLC35B2, SLC35B3, SLC35B4, SLC35D2, SLC35D3, SLC35E1, SLC35E2A, SLC35E2B, SLC35E3, SLC35E4, SLC35F5, SLC35G2, SLC35H1, SLC36A2, SLC36A3, SLC36A4, SLC37A2,
SLC37A4, SLC38A10, SLC38A2, SLC38A5, SLC39A1, SLC39A10, SLC39A11, SLC39A12, SLC39A13, SLC39A14, SLC39A2, SLC39A3, SLC39A4, SLC39A5, SLC39A6, SLC39A7, SLC39A8, SLC39A9, SLC3A1, SLC40A1, SLC41A2, SLC43A2, SLC44A3, SLC44A5, SLC45A4,
SLC47A2, SLC49A3, SLC4A11, SLC4A1AP, SLC4A2, SLC4A3, SLC4A4, SLC4A5, SLC4A7, SLC4A8, SLC51A, SLC52A1, SLC52A2, SLC5A7, SLC5A9, SLC60A1, SLC66A2, SLC66A3, SLC67A1, SLC67A1-AS, SLC6A10PB, SLC6A9, SLC71A1, SLC71A2, SLC71A3P,
SLC7A4, SLC7A6OS, SLC8A1, SLC8A3, SLC8B1, SLC9A1, SLC9A5, SLC9A6, SLC9A8, SLC9A9, SLC9C1, SLCO1B3, SLCO4C1, SLF1, SLF2, SLFNL1, SLIRP, SLIRP-OT1, SLIT1, SLIT2, SLIT3, SLITRK3, SLITRK4, SLITRK5, SLITRK6,
SLMAP, SLN, SLTM, SLU7, SLX1A, SLX4, SLX4IP, SLX9P1, SMA4, SMAD5, SMAD6, SMAD7, SMAD9, SMAGP, SMAP1, SMAP2, SMARCA1, SMARCA2, SMARCA4, SMARCA5, SMARCAD1, SMARCAL1, SMARCB1, SMARCC1, SMARCC2,
SMARCD1, SMARCD2, SMARCD3, SMARCE1, SMC1A, SMC1B, SMC2, SMC3, SMC4, SMC5, SMCHD1, SMCO3, SMCO4, SMCO4P1, SMCR8, SMDT1, SMG1, SMG5, SMG6, SMG7, SMG8, SMG9, SMIM10, SMIM10L2A, SMIM11,
SMIM13, SMIM17, SMIM19, SMIM21, SMIM23, SMIM24, SMIM26, SMIM45, SMIM5, SMN1, SMN2, SMNDC1, SMOC2, SMPD1, SMPD2, SMPD4, SMPD5, SMPDL3A, SMPDL3B, SMR3A, SMS, SMTN, SMTNL1, SMTNL2, SMUG1,
SMYD1, SMYD2, SMYD3, SMYD4, SMYD5, SNAI1, SNAI2, SNAI3, SNAP23, SNAP25, SNAP29, SNAP47, SNAP91, SNAPC1, SNAPC2, SNAPC4, SNAPC5, SNAPIN, SNCA-AS1, SNCAIP, SNCB, SND1, SNED1, SNF8, SNHG17,
SNHG29, SNHG32, SNHG5, SNIP1, SNORC, SNORD36C, SNPH, SNRK, SNRNP200, SNRNP25, SNRNP27, SNRNP35, SNRNP48, SNRNP70, SNRPA, SNRPB, SNRPB2, SNRPC, SNRPD1, SNRPD2, SNRPD2P1, SNRPD3, SNRPE, SNRPEP2, SNRPF,
SNRPG, SNRPN, SNTA1, SNTB1, SNTB2, SNTG2, SNTN, SNUPN, SNURF, SNW1, SNX12, SNX15, SNX18, SNX20, SNX21, SNX22, SNX29, SNX29P1, SNX3, SNX30, SNX33, SNX5, SNX6, SNX9, SOBP,
SOCS1, SOCS2-AS1, SOCS5P5, SOCS6, SOCS7, SOD2, SOFU1, SOHLH1, SON, SORBS1, SORBS2, SORBS3, SORCS1, SORCS2, SORD2P, SORT1, SOS1, SOS2, SOWAHA, SOWAHB, SOWAHC, SOWAHD, SOX1, SOX10, SOX11,
SOX12, SOX13, SOX14, SOX15, SOX17, SOX18, SOX2, SOX21, SOX3, SOX30, SOX4, SOX5, SOX6, SOX7, SOX8, SOX9, SP1, SP100, SP110, SP140, SP140L, SP2, SP3, SP4, SP5,
SP6, SP7, SP8, SPACA1, SPACA3, SPACA7, SPACA9, SPACDR, SPAG11A, SPAG11B, SPAG16, SPAG4, SPAG5, SPAG6, SPAG7, SPAG8, SPAG9, SPAM1, SPANXA2-OT1, SPANXC, SPANXD, SPANXN1, SPANXN2, SPANXN3, SPANXN4,
SPANXN5, SPAST, SPATA13, SPATA16, SPATA17, SPATA18, SPATA19, SPATA2, SPATA20, SPATA21, SPATA22, SPATA24, SPATA25, SPATA2L, SPATA3, SPATA31A1, SPATA31A6, SPATA31A7, SPATA31B1P, SPATA31C1, SPATA31D1, SPATA31D3, SPATA31D4, SPATA31D5P, SPATA31E1,
SPATA31E2P, SPATA31E3P, SPATA31F2P, SPATA31G1, SPATA31J1, SPATA4, SPATA41, SPATA46, SPATA6, SPATA6L, SPATA7, SPATA8, SPATC1, SPATC1L, SPATS2, SPATS2L, SPC24, SPCS2, SPCS2P4, SPCS3, SPDEF, SPDL1, SPDYA, SPDYE1, SPDYE3,
SPDYE5, SPDYE9, SPECC1, SPEF1, SPEF2, SPEG, SPEM1, SPEM2, SPEN, SPESP1, SPG11, SPG21, SPG7, SPHK1, SPHK2, SPHKAP, SPI1, SPIB, SPIC, SPICE1, SPIN1, SPIN2A, SPIN2B, SPIN3, SPIN4,
SPINDOC, SPMIP11, SPMIP3, SPMIP6, SPOUT1, SPRING1, SRARP, STMP1, STPG3, STPG4, STYXL2, TAFA2, TAFA3, TAFA4, TAMALIN, TASOR, TASOR2, TCIM, TEDC1, TEDC2, TEKTIP1, TEKTL1, TENT4B, TENT5A, TENT5B,
TEPSIN, TESMIN, TEX44, TEX47, TEX55, TEX56P, THAP12, TLCD3A, TLE5, TLNRD1, TMEM121B, TMEM131L, TMEM250, TMEM266, TMEM268, TMEM273, TMEM51-AS2, TMEM94, TMT1A, TMT1B, TNFRSF10A-DT, TOGARAM1, TOGARAM2, TOP6BL, TRAPPC14,
TRIR, TRMO, TSBP1, TSLIG2, TSLIG3A, TSPOAP1, TWNK, UQCC4, UQCC5, UQCC6, USF3, UTP25, UTP4, VCF1, VCF2, VIRMA, VMA22, VPS35L, VPS50, VSIR, VXN, WASHC2A, WASHC2C, WASHC4, WASHC5,
WDCP, WHRN, XTBD1, XTBD1P1, YJU2, YJU2B, YWHAH-AS1, ZC3H11D, ZFHX3, ZFTA, ZFTRAF1, ZNF407-AS1, ZNG1A, ZNG1B, ZNG1C, ZNG1E, ZNG1F, ZSWIM9
